Organism: Schizosaccharomyces pombe
Source: PomBase single-locus phenotype annotations

Genes whose perturbation gives this phenotype (2):
- cdc20 (DNA polymerase epsilon catalytic subunit Cdc20): cdc20-AID (fusion_or_chimera, Knockdown, Chromatin immunoprecipitation experiment) PMID:22718908
- sld3 (DNA replication pre-initiation complex subunit Sld3): sld3-10 (amino_acid_mutation, Not assayed or wild type, Chromatin immunoprecipitation experiment) PMID:22718908

Phenotype: abolished mitotic DNA replication initiation
A cellular process phenotype observed in the vegetative growth phase of the life cycle in which the initiation of nuclear DNA replication does not occur at one or more origins.
Identifier: FYPO:0006728
Synonyms: abolished mitotic DNA replication initiation during vegetative growth; mitotic DNA replication initiation abolished
Parent terms: is a abnormal mitotic DNA replication initiation
